# SPI1 (Spi-1 proto-oncogene)

Organism: Homo sapiens
Source: ChEA3 tissue library, lung
Content: genes co-expressed with the factor in samples of this tissue

Co-expressed genes (300):
NCF2, SLC15A3, HK3, APOBR, ALOX5, SLC11A1, TLR8, HCK, ITGAX, TREM1, OSCAR, ARRB2, NFAM1, CSF2RB, ZMYND15, CTSS, CLEC7A, ADAMTSL4, SLCO2B1, CD300LF, C1QC, CXCL16, ITGAM, DOK3, FGR,
LILRB3, OLR1, MAN2B1, MARCO, ACP5, THEMIS2, MCEMP1, C1QA, ADA2, WAS, TYROBP, FCGR3A, SIGLEC1, LAPTM5, MS4A7, IQSEC1, SIRPA, SLC43A2, C5AR1, LAIR1, SIDT2, SIRPB1, CYBB, MRC1, EMILIN2,
FPR3, GLIPR2, TLR4, PRAM1, CD68, MAFB, DPEP2, GLUL, FCGRT, ALDH2, NCF4, LPL, RNF130, LILRB2, RARA, CSF1R, MSR1, PNPLA6, CCR1, MNDA, SAMHD1, PARVG, HLA-DRA, TFEC, C1orf162,
MYO1F, HLA-DMB, MS4A14, GPD1, LILRA6, C1QB, CD4, FPR1, OSBPL11, ACSL1, FMNL1, MCOLN1, GRN, FBP1, APOC1, NLRC4, PTAFR, NCKAP1L, ATP6V1B2, FKBP15, RASGRP4, MYD88, AQP9, CD163, LTA4H,
PLCB2, OTUD1, FPR2, SIRPB2, PLBD1, TYMP, FCGR1BP, SLC49A3, CCDC88B, HLA-DPA1, DENND5A, FGD2, PTPRO, ADPRH, RMDN3, CD86, MPEG1, LY86, RNF149, HLA-DMA, C3AR1, PILRA, FCGR1A, ABCG1, LGALS9,
LILRB1, CD74, IFI30, THBD, IL17RA, FGD5, TNFSF12, SECTM1, IQSEC3, PIK3R5, RNASE6, CSF3R, HLA-DPB1, BCL2A1, BHLHE41, MOB3B, LYN, ARAP1, SERPING1, P2RY13, AIF1, LYZ, PTPRE, RAPGEF1, ACE,
MS4A4A, IRF8, TREM2, FLVCR2, TLR1, LRRC25, SERPINA1, SNX10, SIGLEC9, PARP12, RPS6KA1, TMEM150B, TNFSF13, RNASET2, MXD1, PSAP, GCA, CLEC4E, PLEKHO2, IGSF6, GK, ASAH1, CTSZ, ARL11, CTSD,
DOCK2, SH2B3, SLFN11, EGR2, OR52K3P, P2RX7, ARRDC4, CYP27A1, TCIRG1, GRB2, GAA, MKNK1, LILRB5, CCRL2, ITM2B, GMIP, WDFY4, SIGLEC5, MMP19, C2, ADCY7, SLC7A7, PTPN6, LCP2, SYK,
PDE1B, APOE, CFP, COL8A2, TMEM273, C9orf72, RNF13, NCF1B, KCNAB2, MYBPC3, GGA2, STX11, PHACTR1, HCAR2, PRKCD, CLEC12A, NFKBID, ADGRE2, AOC3, HLA-DQB1, CD14, ZCCHC2, BCL6, VSIG4, NRROS,
HLA-DOA, HLA-DRB1, COLEC12, EVI2B, DOCK8, CLEC4A, LIPN, MARCHF1, FCGR1CP, GLDN, STAC, FFAR4, RENBP, PPT1, TNFRSF14, RAP1A, OSM, SAT1, CD33, TOM1, NCF1, MR1, CAPG, ALOX5AP, CD83,
FCGR2B, SLC31A2, IL3RA, CD302, ADGRE3, GLT1D1, IRF5, IL1RN, LILRB4, RASSF2, RIN3, RASSF4, CD5L, CR1, DDX60L, TLR7, MGAT1, CLEC4D, AP5B1, RASGEF1B, SLC27A3, CNDP2, PIK3AP1, ENPP4, MEFV,
GM2A, RNF144B, RP1-229K20.5, PREX1, SLC12A6, ARHGEF10L, CMKLR1, CDH23, RAB20, CD300C, STAT5A, FIG4, NCF1C, RRAGD, TLR2, FGL2, ADGRE4P, KMO, ATG16L2, RP11-925D8.3, VASH1, PLXNC1, LIPA, LAT2, CD300LB
